Organism: Homo sapiens
Source: miEAA, HMDD precursor

microRNAs (5):
hsa-mir-143, hsa-mir-145, hsa-mir-21, hsa-mir-484, hsa-mir-99a

microRNA set: NUT Midline Carcinoma
